# rRNA (guanine-N7)-methylation

Organism: Macaca mulatta
Source: Gene Ontology annotations
Aspect: biological process
Evidence codes: IEA electronic annotation

The addition of a methyl group to the N7 atom in the base portion of a guanine nucleotide residue in an rRNA molecule.

Genes annotated directly (2):
- TRMT112 (tRNA methyltransferase activator subunit 11-2): involved in, IEA
- BUD23 (BUD23 rRNA methyltransferase and ribosome maturation factor): involved in, IEA

Identifier: GO:0070476
Parent terms: is a RNA (guanine-N7)-methylation; is a rRNA base methylation
